Organism: Homo sapiens
Source: Human Reference Atlas ASCT+B tables
Organ: allen brain
References: Siletti, Kimberly et al. 2022. "Transcriptomic diversity of cell types across the adult human brain." bioRxiv. https://doi.org/10.1101/2022.10.12.511898; https://doi.org/10.1101/2022.10.12.511898

Gene markers (3):
- CTXN3 (cortexin 3)
- NPPC (natriuretic peptide C)
- NPSR1-AS1 (NPSR1 antisense RNA 1)

Cell type: Midi_434, allen brain
Located in: brain
